transition metal ion binding
Schizosaccharomyces pombe, Gene Ontology annotations

Binding to a transition metal ions; a transition metal is an element whose atom has an incomplete d-subshell of extranuclear electrons, or which gives rise to a cation or cations with an incomplete d-subshell. Transition metals often have more than one valency state. Biologically relevant transition metals include vanadium, manganese, iron, copper, cobalt, nickel, molybdenum and silver.

Identifier: GO:0046914
Parent terms: is a metal ion binding
Child terms with annotated genes: iron ion binding (24); copper ion binding (16); zinc ion binding (167); nickel cation binding (5); manganese ion binding (10); cadmium ion binding (1)
Aspect: molecular function
Evidence codes: IDA direct assay

Genes annotated directly (1):
- wss2 (ubiquitin/metalloprotease fusion protein): enables, IDA PMID:27871365

Further genes annotated to more specific terms (219):
mca1, ada2, dcr1, pho7, cdc20, ure6, bop1, sst2, mis18, SPOM_SPCC777.02, cha4, ptb1, itt1, xan1, cox1, SPOM_SPAC25B8.11, SPOM_SPBC1683.02, zpr1, SPOM_SPBC1709.16C, cox1102, hpz2, sap62, ole1, vps8, ess1,
SPOM_SPCC965.10, SPOM_SPBC18H10.09, adi1, SPOM_SPAC11D3.17, tlh2, cao1, erg31, dal81, caf1, isu1, dph4, wbp4, fmn1, adh1, epr1, car1, sgf11, ape4, SPOM_SPBC1271.05C, sws1, toe1, klf1, met26, mde1, SPOM_SPBC530.11C,
cox19, SPOM_SPCC18.03, cpp1, gal7, moc3, ssr1, sod1, upf1, toe2, rsm1, nbr1, ure4, toe3, cyr1, SPOM_SPAC2F3.16, dcp2, cox1101, tim15, SPOM_SPAC2H10.01, dph3, tfs1, sfh1, ubr11, SPOM_SPBC16G5.17, SPOM_SPBC32F12.07C,
cao2, dsc1, ure7, cmc1, usp103, cuf1, cwg2, rst2, rpb9, SPOM_SPAC11D3.11C, sec231, suc1, fba1, SPOM_SPBC1348.12, ssr2, pcd1, frp1, sco1, snu23, ntu1, hot13, meu34, sec24, dcd1, ysp2,
fxn1, fep1, cym1, spo6, SPOM_SPAC1327.01C, coq4, ecl1, mlo2, tad2, prt1, rad8, clr4, thi5, ala1, sec2302, fio1, hem2, SPOM_SPCC757.04, ubr1, sap61, thi1, dea2, bud20, rpb10, hpz1,
isa2, bpb1, gaf1, gud1, erg32, nfu1, loz1, fmd2, tlh1, aru1, hot15, gsf1, dbl4, fil1, ofd1, SPOM_SPCC320.03, toe4, ubp14, mse1, SPOM_SPAC3H8.08C, erg11, SPOM_SPCC417.09C, scm3, pcs2, yta12,
mpe1, nse2, sur2, ure2, ubp10, ubp7, SPOM_SPBC56F2.05C, pex12, mug30, cdd1, ubp8, frp2, pli1, rli1, rpa12, tms1, ntu2, air1, rei1, spt4, fmd1, mre11, cox2, SPOM_SPCC4G3.12C, SPOM_SPBC1773.16C,
dfp1, grt1, cox17, cmc2, ape2, ecm14, SPOM_SPAC57A7.07C, apn2, ccc2, rqt4, rpc10, SPOM_SPAC3C7.04, lap2, SPOM_SPAC683.02C, sfb3, ssl1, sod2, rnf13, erg25, mpi1, hrd1, ofd2, zng1, SPOM_SPBC1773.12, rps29,
rpc11, nce103, rbx1, ams2, cuf2, SPOM_SPAC16E8.13, apc11, pas4, SPOM_SPAC1F7.11C, glt1, doa10, zas1, hnt3, icp55, erg5, fmd3, thi2, byr3, SPOM_SPCC965.14C
